# ADP-heptose-lipopolysaccharide heptosyltransferase activity

Organism: Pseudomonas aeruginosa PAO1
Source: Gene Ontology annotations
Aspect: molecular function
Evidence codes: IBA biological aspect of ancestor; IEA electronic annotation

Catalysis of the reaction: heptosyl-KDO2-lipid A + ADP-L-glycero-beta-D-manno-heptose = heptosyl2-KDO2-lipid A + ADP + H+.

Genes annotated directly (2):
- waaC (heptosyltransferase I): enables, IBA
- waaF (heptosyltransferase II): enables, IEA; IBA

Identifier: GO:0008713
Synonyms: ADP-heptose:LPS heptosyltransferase activity
Parent terms: is a lipopolysaccharide heptosyltransferase activity
